Set: NOS-1
Species: Homo sapiens
Database: Harmonizome dataset GDSC Cell Line Gene Expression Profiles
Description: A immortal human bone element-derived cell line cell that has the characteristics: Osteoid producing in vitro and in nude mice. Cell growth is slow. (Cell Line Ontology, CLO_0050812)
Set type: cell line
Association: gene-cell line associations by differential expression of gene across cell lines
Measurement: gene expression by microarray

High expression (253):
CCNE1, FEZF2, TNN, JTB, STON1, IMMT, THTPA, SCT, OMD, EIF4G3, FKBP14, IBSP, ARCN1, COL11A2, ASAP3, DHRS7B, HSPB7, EMC1, TNKS2, PRELP, PPP2R5C, WIF1, ALPL, USP6, MPZL1,
SNPH, SLC27A3, PDYN, PSMB6, SATB2, AMBN, PTH1R, GRK1, SVEP1, SERPINH1, FABP3, SSX2, SHOX, ZXDB, DLX4, SARS1, SHOX2, UGGT1, CLCNKB, CDH15, SSX3, ATF6, PCSK7, RAF1, MRAS,
PTPN14, ACADVL, ANO2, RCN3, INPP4A, FBXW7, DUSP12, GARS1, ITGA10, COL5A2, ARHGEF11, FXYD6, COPS3, HAX1, MNS1, DNAJC16, PAFAH1B2, TPST1, SMPD3, UCHL5, CKS1B, ELAC2, CNPY3, SLC25A11, RAI2,
ANKRD11, EMILIN2, RPF1, OPN3, HOMER2, GOLT1B, KIAA0586, NAPG, CRELD1, COL1A1, TADA2A, FOXI1, GPKOW, BACE1, TCHH, PARP2, SENP3, AURKC, EIF5B, DDI2, DDOST, MYOM1, MIA3, PIGO, SETD5,
RNF17, SEC13, FBLN2, NES, IDE, RPP30, COL13A1, FOLR1, ATP2A1, SSR2, COL1A2, HUNK, UCK2, TP53I11, UBE4A, ANKRD12, CAND2, CREB3L1, GINS4, ZCCHC14, PDE6H, REEP1, PRRX2, PSMD4, GLI2,
FDX1, MEF2A, FTO, BCAT1, HP1BP3, GABRB1, LOX, COPA, SLC25A44, RBP3, EIF4A1, KIDINS220, DDX56, SCAMP3, SLC52A1, APOLD1, PDGFD, MSX1, RNF115, FBXO42, LMAN2L, CCN4, CD36, SRP72, RARB,
SGCB, HEY2, PLOD1, POP4, VCP, ABCB4, DDR2, NTSR2, POLR3C, KDELR3, TGFB1, TTC3, SMAD7, WDR45, HSPA12A, GSTA1, SDHB, PLCD1, HOXA11, PHGDH, BRD7, PHTF1, VAMP2, NEO1, FKBP10,
ATF7, ZW10, SORT1, SGCD, METTL4, IQCC, ALOX15, AOC2, SMYD2, CLEC1A, ADORA3, FBXO9, GATB, MTSS1, BMP2, WFDC1, DOK5, ARNT, NCSTN, ALG9, ROR2, XPC, NOL7, RNF139, QTMAN,
EVX1, NDEL1, LRPAP1, PCP4, UBE2Q1, NUAK1, BTAF1, REG1A, CDC42BPA, RPL3L, SASH1, NCAM1, CYB5R1, VPS45, SLC39A7, FXYD1, GGCX, PMF1, ZPR1, C1QA, IRX5, ARHGEF17, SYNM, P4HA2, FAM106A,
RGSL1, NUP88, SNCAIP, FGFR1, EPHA2, CLOCK, PRCC, CDK16, TSR2, UFC1, DEDD, CGREF1, TNNI3K, SERPINC1, ADAMTSL2, PRMT5, PRDX6, ELOA, GMFB, EXOSC7, CAMK1, BRPF1, SRPRA, MICU1, COPZ2,
NCAPH, MRPL24, FIP1L1

Low expression (144):
- TSPYL1 (TSPY like 1)
- SMS (spermine synthase)
- LMBRD1 (LMBR1 domain containing 1)
- MBTD1 (mbt domain containing 1)
- MYNN (myoneurin)
- GALNT2 (polypeptide N-acetylgalactosaminyltransferase 2)
- UQCR11 (ubiquinol-cytochrome c reductase, complex III subunit XI)
- WNK1 (WNK lysine deficient protein kinase 1)
- NPAS3 (neuronal PAS domain protein 3)
- MAGOH (mago homolog, exon junction complex subunit)
- MANEA (mannosidase endo-alpha)
- ACOX3 (acyl-CoA oxidase 3, pristanoyl)
- PREP (prolyl endopeptidase)
- ERLIN2 (ER lipid raft associated 2)
- DCP1A (decapping mRNA 1A)
- EIF4A2 (eukaryotic translation initiation factor 4A2)
- WDR82 (WD repeat domain 82)
- ADAM17 (ADAM metallopeptidase domain 17)
- NEK4 (NIMA related kinase 4)
- ZDHHC4 (zDHHC palmitoyltransferase 4)
- PHF1 (PHD finger protein 1)
- PPP4C (protein phosphatase 4 catalytic subunit)
- IL1A (interleukin 1 alpha)
- MFHAS1 (multifunctional ROCO family signaling regulator 1)
- DCAF1 (DDB1 and CUL4 associated factor 1)
- PITPNC1 (phosphatidylinositol transfer protein cytoplasmic 1)
- HSD17B8 (hydroxysteroid 17-beta dehydrogenase 8)
- SGTA (small glutamine rich tetratricopeptide repeat co-chaperone alpha)
- NRP2 (neuropilin 2)
- TRIB1 (tribbles pseudokinase 1)
- PRDM4 (PR/SET domain 4)
- MAFG (MAF bZIP transcription factor G)
- PGM1 (phosphoglucomutase 1)
- MPG (N-methylpurine DNA glycosylase)
- SNHG3 (small nucleolar RNA host gene 3)
- CDC40 (cell division cycle 40)
- COX7A2 (cytochrome c oxidase subunit 7A2)
- IGFBP3 (insulin like growth factor binding protein 3)
- DENND2B (DENN domain containing 2B)
- RDH14 (retinol dehydrogenase 14)
- USP24 (ubiquitin specific peptidase 24)
- ARPP19 (cAMP regulated phosphoprotein 19)
- RPS6KA2 (ribosomal protein S6 kinase A2)
- EIF2AK2 (eukaryotic translation initiation factor 2 alpha kinase 2)
- EN1 (engrailed homeobox 1)
- PRSS12 (serine protease 12)
- CBR4 (carbonyl reductase 4)
- STAT2 (signal transducer and activator of transcription 2)
- ZNF207 (zinc finger protein 207)
- CD300A (CD300a molecule)
- RBM15B (RNA binding motif protein 15B)
- NDUFA2 (NADH:ubiquinone oxidoreductase subunit A2)
- NSDHL (NAD(P) dependent 3-beta-hydroxysteroid dehydrogenase NSDHL)
- FKBP1B (FKBP prolyl isomerase 1B)
- ASIC1 (acid sensing ion channel subunit 1)
- CYTH4 (cytohesin 4)
- PCGF3 (polycomb group ring finger 3)
- CSNK1G2 (casein kinase 1 gamma 2)
- TKT (transketolase)
- FJX1 (four-jointed box kinase 1)
- PER2 (period circadian regulator 2)
- PTPRS (protein tyrosine phosphatase receptor type S)
- RAB8A (RAB8A, member RAS oncogene family)
- BRAP (BRCA1 associated protein)
- ELOVL6 (ELOVL fatty acid elongase 6)
- ENTPD6 (ectonucleoside triphosphate diphosphohydrolase 6)
- LAMP3 (lysosome associated membrane protein 3)
- OAZ1 (ornithine decarboxylase antizyme 1)
- CD1E (CD1e molecule)
- TMCO6 (transmembrane and coiled-coil domains 6)
- APOBEC3B (apolipoprotein B mRNA editing enzyme catalytic subunit 3B)
- YWHAB (tyrosine 3-monooxygenase/tryptophan 5-monooxygenase activation protein beta)
- PDCD6 (programmed cell death 6)
- PEX7 (peroxisomal biogenesis factor 7)
- LAS1L (LAS1 like ribosome biogenesis factor)
- GBP1 (guanylate binding protein 1)
- TRIM13 (tripartite motif containing 13)
- SLC16A10 (solute carrier family 16 member 10)
- TRIM66 (tripartite motif containing 66)
- AHSG (alpha 2-HS glycoprotein)
- KLHL21 (kelch like family member 21)
- TUBA4B (tubulin alpha 4b)
- SLCO3A1 (solute carrier organic anion transporter family member 3A1)
- SULT1E1 (sulfotransferase family 1E member 1)
- RPIA (ribose 5-phosphate isomerase A)
- SPATA2 (spermatogenesis associated 2)
- UBL5 (ubiquitin like 5)
- HS3ST1 (heparan sulfate-glucosamine 3-sulfotransferase 1)
- ATG4B (autophagy related 4B cysteine peptidase)
- METTL9 (methyltransferase 9, His-X-His N1(pi)-histidine)
- AVPR1A (arginine vasopressin receptor 1A)
- NEFL (neurofilament light chain)
- AMD1 (adenosylmethionine decarboxylase 1)
- IGF1 (insulin like growth factor 1)
- ATP10B (ATPase phospholipid transporting 10B (putative))
- GRIK2 (glutamate ionotropic receptor kainate type subunit 2)
- GALNT7 (polypeptide N-acetylgalactosaminyltransferase 7)
- MARCO (macrophage receptor with collagenous structure)
- TOB1 (transducer of ERBB2, 1)
- HSPA1B (heat shock protein family A (Hsp70) member 1B)
- GFPT2 (glutamine--fructose-6-phosphate transaminase 2)
- IL1RAP (interleukin 1 receptor accessory protein)
- HSD17B12 (hydroxysteroid 17-beta dehydrogenase 12)
- SYNPO (synaptopodin)
- AKAP4 (A-kinase anchoring protein 4)
- CD84 (CD84 molecule)
- TNFRSF21 (TNF receptor superfamily member 21)
- KRR1 (KRR1 small subunit processome component)
- ELL3 (elongation factor for RNA polymerase II 3)
- TEX264 (testis expressed 264, ER-phagy receptor)
- SPAM1 (sperm adhesion molecule 1)
- DNAJB1 (DnaJ heat shock protein family (Hsp40) member B1)
- APBB3 (amyloid beta precursor protein binding family B member 3)
- RAB33A (RAB33A, member RAS oncogene family)
- SNX5 (sorting nexin 5)
- SEPTIN2 (septin 2)
- WDR62 (WD repeat domain 62)
- TBPL1 (TATA-box binding protein like 1)
- ATRX (ATRX chromatin remodeler)
- GCLM (glutamate-cysteine ligase modifier subunit)
- VRK3 (VRK serine/threonine kinase 3)
- DHCR7 (7-dehydrocholesterol reductase)
- FNBP1 (formin binding protein 1)
- FAM149B1 (family with sequence similarity 149 member B1)
- PRKAA2 (protein kinase AMP-activated catalytic subunit alpha 2)
- ZSCAN5A (zinc finger and SCAN domain containing 5A)
- AGFG1 (ArfGAP with FG repeats 1)
- ATP5F1D (ATP synthase F1 subunit delta)
- SLC24A1 (solute carrier family 24 member 1)
- QTGAL (queuosine-tRNA galactosyltransferase)
- MAP3K15 (mitogen-activated protein kinase kinase kinase 15)
- CCNJ (cyclin J)
- TOP1 (DNA topoisomerase I)
- ABCA11P (ATP binding cassette subfamily A member 11, pseudogene)
- MAPRE1 (microtubule associated protein RP/EB family member 1)
- POLR3K (RNA polymerase III subunit K)
- TFB1M (transcription factor B1, mitochondrial)
- OCLM
- CHRNA10 (cholinergic receptor nicotinic alpha 10 subunit)
- IPPK (inositol-pentakisphosphate 2-kinase)
- STOM (stomatin)
- ASB7 (ankyrin repeat and SOCS box containing 7)
- PPP4R4 (protein phosphatase 4 regulatory subunit 4)
- PARP3 (poly(ADP-ribose) polymerase family member 3)
